Organism: Homo sapiens
Source: Enrichr library Virus-Host PPI P-HIPSTer 2020
Set type: human proteins that interact, or are predicted to interact, with a virus or viral protein
Resource: http://phipster.org/

Genes (14):
BRCA1 CBX5 GRB2 PKM SRC STAT1 TK1 VCP YWHAB YWHAE YWHAG YWHAH YWHAQ YWHAZ

Set: Norovirus Hu/GII.4/NIHIC27.2/2012/USA NTPase (gene: POL)
